# Clusters of axonal regeneration

Organism: Homo sapiens
Source: Human Phenotype Ontology gene annotations

Groups of small caliber axons in peripheral nerve biospies indicative of axonal regeneration.

Genes with this phenotype in their diseases (3):
- GDAP1 (ganglioside induced differentiation associated protein 1): Autosomal recessive Charcot-Marie-Tooth disease with hoarseness (ORPHA:101097, frequent)
- LMNA (lamin A/C): Charcot-Marie-Tooth disease type 2B1 (ORPHA:98856)
- NEFL (neurofilament light chain): Charcot-Marie-Tooth disease type 1F (OMIM:607734)

Identifier: HP:0007233
Parent terms: is a Axonal regeneration
